# Brain Diseases (part 1 of 2)

Organism: Homo sapiens
Source: Harmonizome dataset CTD Gene-Disease Associations
Set type: disease
Association: gene-disease associations by manual literature curation
Measurement: association by literature curation

Genes (4621):
TYMS, TH, MAT1A, IFNB1, CTC1, STAMBP, RNASET2, CYP2A6, APP, IFNG, TSC1, TSC2, CDK5R1, MPO, OGG1, TREX1, LAMC3, SLC6A5, ALB, CP, SLC1A1, CAT, CASP3, BAX, TNF,
NOS2, BCL2, IL6, IL1B, JUN, FOS, SOD2, TP53, GFAP, MAPK1, MAPK3, RELA, HMOX1, PTGS2, ABCB1, CCL2, CYP3A4, CASP9, VEGFA, EGR1, AKT1, BCL2L1, SOD1, DDIT3, CDKN1A,
NFKB1, BDNF, CXCL8, CCND1, GSK3B, MYC, GSTP1, MAPK8, NFKBIA, GADD45A, CASP8, IL10, DUSP1, NR3C1, ICAM1, TGFB1, PARP1, IGF1, ABCC2, NQO1, GSR, JUNB, ABCC3, HIF1A, ABCC1,
SLC22A7, IL4, NFE2L2, COL1A1, SNCA, HSPA1A, POMC, IL2, HSPA5, BAK1, ABCG2, DRD2, IL1A, MMP9, CYP1A1, CTNNB1, HSPA8, ALDH1A1, NOS1, GPX1, VCAM1, FAS, GAD1, TNFSF10, SGK1,
CYP1A2, UCHL1, MAPT, GCLC, GRIN1, GAPDH, GLUL, AGT, CLU, SLC1A2, NOS3, GSTT1, MCL1, BTG2, GRIN2A, ANXA1, NR4A1, CALR, GRIN2B, RGS2, CYP2E1, DRD1, FN1, MMP2, CXCL10,
PCNA, CEBPB, NR1I2, XIAP, CCNB1, STAT3, CCN2, CASP7, MDM2, PLAT, H2AX, G6PD, BAD, ACO2, CYP1B1, CDK2, GSTM1, HSPD1, EGFR, NPY, ACHE, TFRC, COL1A2, CKB, PPP1R1B,
PRL, BCL2L11, ABCC4, PPARG, S100B, GDF15, GABRG2, CDKN1B, TAC1, APOE, POR, CXCL1, PENK, CCNE1, AIFM1, CREB1, SLC2A1, GRIA2, DUSP6, MMP1, EDN1, CTSB, S100A9, CYCS, CFLAR,
CRH, HSPB1, ATF3, C3, VIM, GAP43, FGF2, BNIP3, GABRA1, BID, GPX2, RB1, CNR1, CCNA2, BBC3, ARC, GCLM, F2, LCN2, ATF4, SPARC, MT1A, CCN1, GPT, GJA1,
STAT1, CCNB2, GNAI2, ABCA1, SPP1, CAMK2A, ERN1, TIMP1, PDYN, TNFRSF1A, MAPK9, BIRC5, MAOA, SLC1A3, PRKCB, MBP, TNFRSF10B, CDK1, MAP2K1, FOSB, F3, XBP1, CCND2, BMP4, CYP11A1,
DHFR, SULT1A1, LPL, CDH1, SLC6A3, KLF6, ACTB, ID2, ATM, CXCL2, RRM2, CCND3, MTHFD2, NES, UCP2, PER1, CDK5, PRKCA, GPX3, SRC, CCL5, S100A8, RHOB, STAR, TXNRD1,
APAF1, CYP2D6, CRYAB, TAGLN, ANXA2, TPI1, SERPINE1, DDC, GABRB2, IL12B, RAC1, CSF2, MAPK14, ASS1, SLC22A6, IGFBP1, HGF, GADD45B, CHEK1, AVP, AKT2, GADD45G, IGFBP5, CAV1, ANGPTL4,
KRT8, FOSL2, HRAS, DDIT4, PTGS1, ALDOA, EGF, CCL3, CITED2, EDNRB, SAT1, GSTA2, MSMO1, ME1, CASP1, CDKN2A, INSR, NUPR1, EPO, GLDC, THBS1, CD36, AR, ALAS1, GSTA4,
ID3, UBC, TOP2A, HMGCS2, CASP12, NR4A2, E2F1, PGD, CYBB, SLC11A2, LHB, SOD3, CDKN3, HMGCS1, CCNG1, KLF9, HSF1, IGFBP3, MAP2, S100A10, ASNS, ID1, EGR2, ARHGDIA, FASLG,
CYP2C9, BIRC3, S100A4, TF, DNMT1, IRS1, DPYSL3, HDAC1, NFIB, G6PC1, CD44, SREBF1, CALCA, GAD2, TUBA4A, CTSD, CASP2, INSIG1, HSPA9, FSHB, HSP90AA1, TGFBR3, NRP1, FGA, MKI67,
SYP, LDHA, CYP19A1, FBLN1, CASP6, CDK4, LEP, MARCKS, CDC42, LBP, GATA6, TNFRSF11B, PDK1, BAG3, PCK1, TYMP, INHBA, ENO1, REN, PSMB9, ATP5F1B, CHAT, UGT1A1, MGMT, CTSS,
TKT, MT2A, FTH1, UNG, CCNG2, UGT1A6, STIP1, GAL, SLC2A2, IER3, CD14, PDK4, GRIA1, IGFBP2, NEFL, TJP1, LOX, ITGAM, TXNIP, EPAS1, HERPUD1, NEFH, TSHB, PPARGC1A, KLF4,
AFP, CES2, ODC1, FOXO1, HSPA1B, TGFB2, GPNMB, ALDH2, ABCB11, DKK1, BHMT, ARG2, CYP2B6, HSP90B1, UBE2C, SLC10A1, PLA2G4A, BTG3, AQP4, SLC40A1, EIF2AK3, TIMP3, PKM, RORA, ITGB1,
TTR, PMP22, EPHX2, IDI1, NREP, TRIB3, KYNU, HSD17B4, DPP4, ACTA2, NPPA, XDH, ESR1, FLT1, CCNE2, SP1, GSTM3, PDIA3, SLC22A8, FKBP5, COL18A1, MYCN, CTSL, TPM1, MAP2K2,
PSMC3, SLC7A11, PHB1, PPARA, ACSL1, LITAF, ANXA3, TNC, TSPO, SDC4, TUBB3, IGF1R, PRDX2, GALM, FABP4, SRXN1, PDIA4, NR0B2, RRAS2, PDGFA, NTS, RELN, NCAM1, NR2F2, HOMER1,
S1PR1, SQSTM1, FGB, EMP1, CYP3A5, PPP1R15A, TXN2, KLF5, FYN, IL1RN, PIK3R1, FOXQ1, APOA4, PDGFRB, BCAT1, PRKCD, ATF2, CEBPD, EIF4EBP1, CD86, ATF6, ERBB3, CBS, NDRG1, FTL,
DNAJB9, ITPR1, GPD1, FABP7, TNFSF11, PKP2, TRH, CYP3A7, PRKCE, HPGD, ACO1, MMP13, TLR4, PLCE1, TGFBR1, GOT1, EEF1A1, GSTO1, PER2, IL12A, ERBB2, PTK2, CBR1, TRAF2, CDKN1C,
ECH1, CYBA, NR2F1, MAP2K6, MT3, PPP3CA, MCM7, SIRT1, FNBP1, ANXA5, MAP3K5, TK1, APOB, CYP4A11, GNAS, ENO2, LDLR, CTH, CALB1, BIRC2, SCARB1, TXN, HPRT1, EIF5, GBP2,
EPHX1, CYP2C8, SLC22A2, CD74, SLC12A2, TIMP2, SQLE, AHR, HDC, CYP27A1, ACADL, SFTPB, AVPR1A, FOSL1, NGF, GPAM, EIF2A, GM2A, SCD, ENC1, PLK2, CTSC, FBXO32, ABCC6, COL3A1,
S100A6, FASN, CHEK2, NME1, SLC6A4, GSTA1, OPRM1, LGALS3, BNIP3L, ADORA2A, PCDH7, PLIN2, ADAMTS1, GABRD, APOA1, PON1, NR5A2, GABRB3, AK4, CDC6, HSD11B1, TUBA1A, TAT, PDIA6, MAFF,
NAT1, ATP7A, COL6A3, ATP1A3, ACAA2, ALDOC, CYP17A1, CDC25A, ABAT, MCM2, MAOB, PDLIM7, EIF4A1, SLC12A3, EZR, AKR1B1, THRA, ACADM, NR1D1, PNRC1, PLA2G12A, HSPE1, CALM1, KRT18, ADM,
ZBTB16, PHGDH, PKLR, MTOR, GRN, VCL, NDRG2, PTGIS, PLSCR1, HMGCR, GCH1, SLC2A3, CX3CL1, CDKN2C, POU5F1, SLC16A1, CASP4, P4HA1, PMAIP1, SLC7A5, SLC5A5, NR3C2, AQP3, CAPZB, TENM3,
ACTA1, RPSA, GSTA3, FABP3, MCM5, PPP3R1, NFE2L1, ALAD, MMP3, FDFT1, DLG4, GRIK2, PRC1, CFD, PSMB8, ITGB5, FGG, VLDLR, ADORA1, SLC3A2, BIN1, ASL, SLC22A5, SERPINA1, RGS4,
CYP7A1, GRM5, PRNP, ATP1A1, GCK, TUBB4B, PPARD, EHHADH, PTEN, SLC39A8, BACE1, GCNT2, GCHFR, PDHB, SYNE1, WEE1, HNF4A, INS, CFB, ALPL, MAP2K4, SOCS3, HES1, ELOVL6, NPY1R,
OTC, CHPT1, SLC25A1, SELE, SELENOP, RAD50, NCF1, SERINC3, SHMT2, ALAS2, GRIA3, CEBPA, TNFAIP3, IKBKB, CD9, B2M, LSS, ARL6IP5, RAF1, HNRNPA2B1, ABCA5, RAD51, CA2, STMN1, SLC18A2,
CD55, KDR, S100A11, PLOD2, RNASE4, RASD1, NR1I3, COL12A1, RAMP2, DPYD, CELSR1, KRAS, INA, COMT, HAVCR1, GGT1, PTK2B, KLHL24, DCXR, PRKACB, LDHB, SOCS2, GATA3, DGAT1, SORBS2,
PGK1, SIGMAR1, PIGA, TGFA, CHUK, UPP1, DNAJB1, GSTM2, SLC30A1, F2R, MMP14, PRLR, HSD3B1, TPD52L1, CSRP3, CAMK4, PPRC1, CIRBP, SDC2, LAMC2, NPPB, VCAN, GUSB, SLC1A5, GRM1,
GNAQ, PTP4A1, ACE, CRP, SSR3, CD151, DCN, JAK1, HSPA4, ZEB1, HELLS, TGIF1, MDK, IGF2, SULT2A1, CD59, GRB10, DNAJA1, ACOX1, MGLL, CXCL12, GRINA, ATP5F1D, UBE2B, BAAT,
ARHGEF7, PTPRO, GRIK5, CAMK2D, TOB1, RBBP4, ZFAND2A, KPNA2, SERPINB2, CYP7B1, DHCR24, IL18, FBN1, EEF1G, GUCY1B1, PLK1, GATA4, CPS1, MLLT3, GHR, CYP2C19, GLRX, ACTG2, WIPI1, PGF,
JUND, CAVIN3, DIABLO, NEDD9, NEFM, CHAC1, PSMB1, FABP2, FOXA2, SERPING1, FADS2, MAPK4, CCAR1, HBEGF, TUBB, HSPB8, EFNA1, AK3, EIF3A, OPRL1, NTRK2, ANXA4, UGCG, AKR7A3, BECN1,
CREM, HMGB2, BHLHE40, GSN, AGO2, MEF2A, PLEKHG1, PSAP, TMSB10, CSNK2A1, ADD3, G0S2, PRKCZ, PITPNB, PECAM1, GAMT, BMAL1, SLC6A6, MVP, MKNK2, GSK3A, EIF3B, MAP4K4, MAP3K7, SPSB1,
MGP, PDGFRA, RXRG, NOL3, KCNH2, NOX4, IFITM3, MT1X, C1S, EIF4E, PRDX6, NAMPT, HSD11B2, MET, CDC20, RFC3, GRIN3B, ABCC5, DNMT3B, UGT2B17, PIK3R3, ETV5, DBN1, BCAR3, COL6A1,
ERP29, AMPD3, MYBL2, PARK7, PNPLA2, APEX1, ABCG1, PLPP3, DUSP5, PLG, EIF2S1, GSS, SLC22A1, ZFP36, EEF2, GPX4, TJP3, HGD, PSMB10, SRGN, GPD2, GUCY1A1, STRIP2, THBD, GSTT2,
BOK, SHMT1, SPON1, PDLIM1, AURKB, TSC22D1, GLRA3, FABP1, NDUFA5, CLDN1, FGFR1, ADIPOR2, YWHAE, MDH1, PLCD4, GRIK1, EFNB3, RBP1, GJB1, HADH, ENTPD5, FHL1, AKR1C3, IDH2, TTK,
SIRT2, RPS6KB1, PDK2, GFRA1, IRF9, ETS2, WNT5A, ALCAM, ACSL4, PSAT1, PRKAA1, MSH2, MT-CO1, DCAF8, GYPC, PFN1, SLC12A1, CYP51A1, PSMB2, SLC4A4, IHH, FOXO3, FST, RET, RGS16,
SDC1, CKM, SLC2A5, IL1R1, OLFML3, CALD1, IER5, IFITM1, SORT1, FZD5, TANK, PPP1R3B, TPMT, BUB1B, FABP5, PIM1, THRB, ITGA5, CCNA1, RND3, NT5E, SLC2A4, FADD, CDKN2B, PPL,
ANKRD1, UBE2D2, CCNH, P4HA2, PZP, ASPM, FOLR1, GLS, MIF, MAP1B, ELF3, USP2, PLLP, PSMB7, COX6A2, CD52, PFKFB4, GABRA4, PRKAB1, RRAS, ACLY, CDC25B, AKR1D1, CTSK, MAD2L1,
GATM, ACAT2, ADA, FKBP4, SLC38A3, FCGR2B, GABBR1, FAT1, SLC22A9, LUM, NINJ1, SLC16A3, NPR1, SRM, EFNB1, GSTA5, VWF, CBR3, IFIT1, ADRB2, ENPP2, PDE4B, COL5A2, SHH, CSRP1,
CXCR4, CES1, SLC13A2, NME4, IL17RB, PPP1CA, HSPH1, DGAT2, PSEN1, IGSF1, GPRC5C, CCL4, PAM, GABRB1, DFFA, PSMA4, PTPRF, IL2RA, TSC22D3, FBP1, LIPC, TCF7L2, DLC1, ADIPOQ, DRD3,
TNFRSF1B, PVR, CIDEA, MTTP, ANGPT1, SLC19A1, PFKFB3, THNSL2, CIDEB, PANK1, OCLN, HTR1A, GLRA2, RAN, NGFR, MAPK13, DICER1, ST13, COL7A1, PCK2, GEM, GRIN2C, SERPINF1, C1QA, PTGR1,
IFRD1, MOG, XRCC1, RARA, RHOA, DTX4, STAT6, CPT1A, SLC6A8, TEK, SLC25A4, NFIX, ITGA3, DSP, AGRN, SLC7A7, CBL, PRKCG, ARNT, UGDH, CCK, FDPS, RND1, NFAT5, AURKA,
IGFBP4, CD68, GJB2, PLCG1, PRKAR2B, ACAA1, FZD7, ERBB4, NDUFS1, POU2F1, LHX2, AQP2, LRPAP1, HAO1, PRR16, CDH2, HSP90AB1, A2M, MGST2, TNNI3, NUCLEOLIN, TFPI, CXCL14, SLC1A4, SLC20A1,
HSPA2, TGM2, TLR2, IFI30, CDA, GDNF, THY1, ARRDC3, GSTK1, KEAP1, TNFRSF12A, CYB5A, FMO1, PSMD11, PELO, ARHGAP5, GH1, NRG1, BGLAP, DLAT, SLC22A12, BCL10, SUCLG1, LYN, RPL6,
DDAH1, RTN4, ACOT2, CHDH, INHBE, NFIL3, ENO3, TUBA1C, CAMK2G, PHLDA3, RPA3, MAP3K8, PRDM2, ATF5, TUBB6, RRAD, RHOBTB3, RCAN1, LAMB1, C4B, AZIN1, CHI3L1, JAG1, AGTR1, KLF10,
DNMT3A, SLCO2B1, DAB2, MAT2A, CEACAM1, BUB1, HTR2C, MCM4, NCF2, VDAC1, RBM4, SLC23A2, ASPA, VDAC2, ABCB4, CPN1, MGST1, COLEC12, PDCD4, LTF, FHL2, PYGL, EGLN3, CHRNB2, PSMD12,
SLCO2A1, SLCO1B3, PTPRD, FAH, F8, EGR3, DUT, LPIN1, SERPINB1, STEAP1, BMI1, PEA15, TRHR, PLCL1, BRCA1, PRKACA, LOXL2, PVALB, C1QB, GABRA2, ATP6V1A, C9, GOT2, CCL7, KRT19,
GNB2, MEF2C, TARS1, HINT1, TBX3, C6, TXNL1, ZFP36L2, CREBBP, NTN4, GAB2, KIF20A, FLOT1, MYL1, PAK2, MYO6, ARAF, THRSP, COL2A1, FKBP11, KIFC1, GLO1, ATP1A2, PIR, AOX1,
KCTD12, AADAT, CALB2, PTPN3, EFNA5, PEX3, PRKCI, BMP7, PON2, ACP5, ACKR3, TCF19, PLK4, ADK, PDGFB, TGFBR2, ATP2A2, FUBP1, RASL11B, GNA12, MEST, ARRDC2, NSF, ERRFI1, HSD3B2,
PSMA1, TNS1, ACSL5, CD40, PPA2, PPP2R5A, ANXA11, ACVR1B, COL4A4, TCF4, CFL1, CHRNA4, LEPR, NFYB, PSMD4, AHCY, TCN2, DEPP1, UBE2N, LIMA1, TRIM16, IL7, L1CAM, ORM1, PTGDS,
MYL6, MBNL3, PRKAG2, RERG, DVL1, IGF2R, PRIM1, PAWR, MT1E, TFDP1, FBXO5, POLA1, TNFRSF19, KIF2C, C8B, PDCD5, DDX5, ARRB1, PSIP1, LMO7, GFRA2, RHOQ, SRSF3, CYC1, SMAD7,
LMNB1, DIO1, PEBP1, MCAM, UBE2I, MTR, VGLL3, NBL1, VGF, ADCY7, ATP5PD, SPARCL1, ALDH9A1, EIF4B, ART3, FADS1, LIMK2, DNASE1, LGALS1, KNG1, PTCH1, PSMB4, SERPINA3, MALAT1, FMO5,
LMNA, MCM6, HK2, STC2, SOX9, HNRNPA1, EMP2, IREB2, CTTN, ITIH4, PLAAT3, RAD23A, EBP, OGDH, LCK, TNFSF9, POSTN, ACACA, CUL4A, KCNAB1, TSPAN4, MAP1LC3B, TFPI2, HTRA1, PTHLH,
CYP8B1, TMPO, TPM3, PRDX1, RASA1, SDS, SERPINA6, IFI44, PCTP, TFAP2A, MAP2K5, COL8A1, PSMC6, ATP7B, SKP2, ITGA2, NHERF1, NAP1L1, DBH, VIP, CD47, PIP4K2A, TNRC6A, TYK2, ALDH8A1,
FAIM, PPIB, COL6A2, DSC2, GNA13, LRG1, SLC46A1, PTPRK, ST3GAL1, BHLHE41, AKR1C1, HMGB1, OXT, ACTC1, MXD1, MAP2K3, AHNAK, ISLR, RGS13, IRS2, KIT, PCSK6, DLG1, ACADS, TPM2,
MASP1, HTRA2, SLC17A6, WNT2, ITM2B, EIF2B4, APOD, HMOX2, PAX6, LTB, MYLK, IL13, CEBPG, SORD, ECHS1, ETFB, FGFR3, IDH1, HOXB9, TMEM63A, FLRT2, MYBBP1A, DRAM1, TENT5C, NAT2,
PHLDA2, ABCG8, LIG1, BCHE, AGXT, HNMT, SLC4A1, SLIT2, HIGD1A, DNAJA2, DAP, SCNN1A, PPIA, DBP, TRIB1, CPM, PIK3C2A, POLR1B, IFI44L, KCNB1, PTER, BRCA2, GRB14, FZD2, LSP1,
VDR, CAPSL, ECI1, LEF1, GAK, MEP1B, HIF1AN, CXCL9, PSMA5, GPAT3, EIF4G1, RAD23B, RETSAT, CHORDC1, ILK, PDPK1, CDO1, ACAT1, BAIAP2L1, PSMA3, ITPKA, CD81, CDC27, LPP, ITIH2,
MYOG, DPP3, MYH7, MYO5B, EDNRA, DUSP4, SELP, ISYNA1, LOXL1, LAMC1, ARHGAP45, OSBPL8, SOCS6, CDK6, SCN1A, PRPH, F11, ARL4C, SLC20A2, PAX3, NCALD, NRN1, GAS2, SLC6A2, PCSK5,
VHL, ADORA3, BAMBI, PSME1, LY6E, CYP26A1, UGT2B7, TFF1, TAP1, MGST3, ZWINT, SLC27A2, AKR1C2, ADCY6, CRABP1, SLC25A30, LYZ, CTNND1, ARL4D, NEUROD1, XPO1, PMVK, SARS1, KCNJ6, IRF8,
STXBP1, FAM107A, USP18, TMSB4X, MAFK, TDO2, OXTR, SELENOW, PBX3, AIF1L, DNM1, ANO3, SLC29A1, SPTBN1, CSTB, LHCGR, ARG1, CYP24A1, ATRX, RBP4, ACOT1, SFPQ, CFI, CD24, CHKA,
CDH11, RACK1, AK1, ADCYAP1, PRMT1, ESPL1, TIA1, SLC4A7, DDAH2, MACF1, PAX8, MAPRE1, SMOC2, MBNL1, CRYM, MYOF, DECR2, CDC25C, SLC38A2, HTR1B, HEXB, LTA, DENND2B, ADCY8, GNG4,
RORB, BACH1, ELMO1, TRIM14, RPS19, PA2G4, AK5, SLC4A8, BTG1, VSNL1, SCN1B, HNRNPAB, SST, F10, GRK3, PGM3, SESN1, TPR, TAF1D, NUDT4, YARS1, ATP6V1B2, MAG, C2, MSH6,
NGEF, PGR, ERCC1, CAPG, NQO2, RBM3, HTR2A, RRM1, NFKB2, HMMR, NCOR1, SOX4, CPEB2, NACC2, HOPX, OAZ2, CABLES1, H1-10, IFITM2, MBD1, SLC41A2, PANK3, SLC16A6, PSMC4, EPCAM,
CPT2, MYL9, GAST, UGT1A8, NR1H3, ITPKB, SEMA4F, DES, PSMB3, FKBP1A, GNB1, TFF3, ILF3, NAV2, SQOR, TNFRSF11A, JAK2, DHCR7, REST, ARPC4, POU3F1, DDX39B, CXCL6, EPHA2, WARS1,
ALDH7A1, PRKN, CENPF, PLCB1, BSCL2, PLAA, APOM, MTHFD1L, ENPP3, GAS7, DIO2, KRT5, PSMA2, CYP27B1, STC1, RPS6KA3, HHEX, APCS, MAL, HTR3A, MMP7, SELENBP1, UCP1, TOP1, PSMD13,
EPRS1, PXMP4, INPP5D, ACIN1, PRODH2, TMEM98, UGT8, CBLN1, CYFIP2, NRCAM, EFHD1, DAPK3, CNTF, KCNK1, SULF1, LAMP1, TRIB2, ATP2A1, SDCBP, CD48, PPP1CB, BLNK, PELI1, SEPHS2, RCAN2,
PHLDA1, LPAR1, PLTP, CYP26B1, HSD17B2, CAMK2B, MME, SMOX, ADH4, PPARGC1B, PTTG1, HAMP, HAL, ADAM17, SLC7A1, MAPKAPK2, GPER1, ASAH1, TGM1, PSMC5, GNAI1, S100P, INMT, PPAT, BBOX1,
HCK, UBE2L6, SULT1C2, OLFM1, HPCAL1, SEMA3C, GBP1, ITGB2, MYADM, DAPK2, CMTM6, TCF21, TMEM45A, RNF145, SGCB, CPLX1, SLC30A2, PEX19, MADD, DNAJC5, NKX2-1, KAT6B, SLC48A1, PIP5K1B, PLAU,
SERPINC1, AQP1, SLC39A14, DUSP10, IL3, NFIA, EFNA2, TGFBI, CAMKK2, LRP8, HDAC3, CLIC1, RIOK3, COTL1, CARTPT, RPL27A, DDR1, IMPA2, ARF1, HSDL2, SYNCRIP, PNP, PTMA, PPP2CA, FMO3,
FBL, PRMT2, CKS2, RPL9, UQCR11, LGALS4, PATJ, GABRA6, SEPTIN4, COL4A1, OAT, IDS, WIPF1, IL1R2, SYT12, PSMB6, RIPK2, TUBA1B, RASGRP1, RPS27, NR2F6, EIF4G2, FCGR2A, GDF10, DDX17,
BMP2, COL11A1, NEDD4L, GMNN, SERPINE2, RUNX1, SERPINA7, IFNGR1, NR1H4, NCOA2, HP, P4HB, NUSAP1, SERPINH1, MCM3, HSPA1L, SMAD4, OSGIN1, PPAN, RGS8, CTRB1, SLC75A1, NSD3, SLC32A1, MR1,
TOB2, CLK4, PIK3R2, FGF5, CNDP2, RFTN1, DEDD, RNF152, MED13L, ST8SIA3, ACP1, HDGFL3, ACSS2, H6PD, ABHD4, FADS3, NET1, RAB14, ZEB2, DDIT4L, ARPC1B, E2F3, CLDN7, PTH1R, CSF1,
XRCC5, CDCA8, EIF5A, SOCS1, MYD88, NPM1, GPT2, CSNK1D, PER3, SOX18, PTMS, CDK7, NFIC, TMEM163, N4BP2L2, STK10, RGS17, OGFRL1, PTPRZ1, AP1S2, REV1, PDE10A, CLN8, PBX2, SLC44A1,
LZTFL1, AREG, PF4, IKBKG, PGAM1, COX4I1, SPTAN1, ALDH3A1, CALM2, HLA-A, RGS1, BASP1, CDCA7, PLA1A, PITX1, IL6R, H2BC21, TIMELESS, ARHGDIB, PABPC1, ACSL6, PLD1, HSD17B1, GTF2H5, GNA14,
NEK4, AGPAT2, PIPOX, ROBO2, SRI, SEMA3B, STOM, NID1, CXADR, STAT5B, DDB2, CSAD, PPP1R3C, PGM1, KAT2B, HRK, FBN2, IVD, REL, COL4A2, DECR1, TNFAIP6, PLAUR, CCL20, ITGAV,
HSPA4L, CISH, BLVRB, MYH6, PC, TRIM2, EMP3, MRAS, SLC13A3, TMEM86A, GTF2A2, UBASH3B, TCIM, APLN, QARS, SIN3A, HCN2, TAGLN2, CS, ABCG5, ADCY9, BMPER, PKIA, POLR3K, ARHGAP26,
EIF4EBP2, CRYAA, TBC1D4, EVL, ELK3, MEF2D, WFS1, CD163, ZMYND8, UGT3A1, SDHA, DNAJC3, RGS3, CTNNA1, AMACR, ESD, KPNB1, PLN, FGF1, AKAP12, SLC9A1, USP15, ABTB2, AMIGO2, CSNK1E,
NDUFS8, FNTB, WNT11, LACTB2, CD70, RUNX2, OPRK1, CALM3, CAST, PXN, TP53INP1, CEP55, SFTPC, TES, SORL1, PTN, BLM, MCHR1, BGN, IGSF8, ETS1, LDLRAD4, GALNT11, UGGT2, TSGA10,
SEMA3E, CAPN1, FAAH, NFKBIZ, NFATC4, NRIP1, EFHD2, ATP5F1A, ACSM3, DDX6, SEC31A, PITX2, PLPP2, SFXN2, WT1, NME7, MPST, E2F8, PHYH, EPOR, PLS3, RAMP1, ENPP1, TXNRD2, SMAD2,
CD80, ITGA6, PRDX3, DHRS3, KITLG, LIF, CCR2, MB, ROCK2, SMIM14, ZFPM2, ACOX2, PEX11A, TMX4, SLC25A25, RRM2B, MLF2, DR1, CROT, WTAP, GABBR2, SIK1, IVNS1ABP, RAB31, ADAM19,
PITPNC1, ENTPD1, PSMD8, ALDH1L2, NRGN, MAP2K7, MYO1E, PPP1R2, AMD1, WNK1, KCNJ3, PPP1R1A, CCN4, TUFM, KLF13, ACOT4, RAI14, SELENOM, HBB, DBI, SELL, IL5, ALPI, PPIF, JUP,
TNFAIP8, RPS6KA1, PSMC2, GINS2, FMO2, PBK, RGN, CCNF, EIF3C, BTF3, CD34, TSHZ1, TAX1BP3, UCK2, MAPK7, PCP4L1, BDH2, MLLT11, AQP9, MYB, WNT1, NOTCH4, RGS5, VARS2, DNAJC15,
ZP3, ASH1L, SLC7A2, MELK, ABCA3, TNFAIP2, MED14, CCN5, SEPTIN8, MTMR7, CNMD, PYCARD, NR6A1, CHID1, EAF2, YBX3, NUP153, RUNX1T1, CPD, PLP1, HIBADH, GPR137B, ATXN1, KRT23, PASK,
PLEC, CLTB, CUL3, HEBP2, DAP3, YWHAG, MTUS1, TNFRSF21, LGALS3BP, NTRK1, GJB6, RASGRP2, HDAC7, LAD1, C4BPB, NTNG1, FGF4, STEAP2, RPL36, SLCO4C1, TTL, MAPRE3, RBM15, BICD2, PHKA2,
ORC6, SPAG4, RPL26, MT1G, ARRB2, NPR3, EGR4, COX6A1, HPD, UBQLN1, FOXP2, NEK6, HHIP, NTSR1, TMEM158, CENPU, TIPIN, GCKR, TEF, ARHGEF3, PSME4, SRPX, PROCR, CKAP2, TRADD,
DCLK1, CD83, BARD1, AOC1, LMCD1, NOLC1, MAP3K1, PRKAA2, IER2, PAICS, FKBP1B, RHBG, SLC51B, RARRES2, PLXNA2, ETNK1, LBH, CHGA, ADHFE1, ADAMTS5, HLF, RRBP1, LAMA2, BST2, PROX1,
PLA2G2A, NFKBIB, NTF3, SPHK1, HSPA6, PM20D2, HPCA, EBPL, CNKSR3, HDAC9, HSF2, HSPB2, UBE2V2, GCSH, GGCX, DEPDC7, ROCK1, SFRP2, SDF2L1, CLK1, NUF2, SNAI2, HADHB, UGT1A9, VEGFC,
PLEKHF1, CMPK2, TIMM10B, PYGB, SLC38A4, WWTR1, FTCD, CACNA1D, SON, SPINK1, CRY1, SPC24, HPX, BAG1, MX1, NRAS, PLAGL1, GSTM5, NDUFB3, PLXNA3, CPSF6, BIRC6, ASB13, PSME2, SMC6,
MND1, SH3YL1, CDT1, RSAD2, OSMR, UBE2T, PTPRC, SAA1, NDC80, ALOX5, NR4A3, JPT1, SLC25A37, EEF1A2, PDGFC, DACT1, NOP56, GGH, PFKFB1, DDT, NPPC, CDH3, KDM3A, NTRK3, CLIP1,
DTYMK, PPM1A, PPP2R2A, ELOVL3, SYT9, NEUROG1, TESK2, FBXW2, IL33R, AKR1A1, ACADVL, TUBB2A, RXRA, SCNN1B, ADARB1, NANOG, CST6, SYN1, DMAC2L, SLC19A2, TCF3, DAXX, PLP2, HEPH, TJP2,
H4C16, GLS2, SLCO3A1, PCOLCE, PNPLA3, PHACTR2, MAP1A, FANCL, PCDH18, CBX1, METRN, STAMBPL1, MAMDC2, PSMD3, MOXD1, CDK14, B3GALNT1, DNAJC1, SNAP29, CAPN6, RNF144B, GSTZ1, HSD17B7, IL33, MECP2

Link: http://ctdbase.org/detail.go?type=disease&acc=MESH:D001927
